Organism: Homo sapiens
Source: PTMsigDB
Category: kinase substrate sites curated by PhosphoSitePlus

Substrates and sites (6):
- SIVA1 (SIVA1 apoptosis inducing factor): Y53; Y162
- TYK2 (tyrosine kinase 2): Y292; Y1054; Y1055
- STAT1 (signal transducer and activator of transcription 1): Y701
- RACK1 (receptor for activated C kinase 1): Y194
- STAT3 (signal transducer and activator of transcription 3): Y640
- IFNAR1 (interferon alpha and beta receptor subunit 1): Y466; Y481

Kinase: Tyk2/TYK2
